Organism: Drosophila melanogaster
Source: FlyBase phenotype annotations (phenotypic class, or the anatomical structure affected)

Genes whose perturbation gives this phenotype (1):
- Ir76b (Ionotropic receptor 76b): Ir76b<2> PMID:23766326; Ir76b<1> PMID:23766326

Phenotype: L-type sensillum L4
Third most anterior of the medially-located L-type sensilla of the labellum (Hiroi et al., 2002).
Identifier: FBbt:00100072
Parent terms: is a large labellar taste bristle
